Set: Peripheral Neuropathy
Species: Homo sapiens
Database: Enrichr library DisGeNET
Set type: genes associated with a disease
Resource: https://www.disgenet.org

Genes (307):
SEPTIN9, AARS1, ABCA1, ABCB1, ABCB4, ABCC1, ABCC8, ABCD1, ABCG1, ABHD12, ACE, ACTG1, ADA2, AFP, AGXT, AIFM1, AIRE, AKR1A1, AKR1B1, ALAD, ALOX12, ALOX15, AMACR, ANO10, AP1S1,
AP5Z1, APOE, APTX, AR, ARL6IP1, ARSA, ARTN, ATF3, ATP5F1E, ATP7A, ATXN2, ATXN3, ATXN8, ATXN8OS, AURKA, BCL2, BDNF, BMP7, CA2, CACNA1B, CAPG, CASP9, CAV3, CCL2, CCL4,
CD1D, CD59, CDKN2A, CEP72, CHRNG, CHSY1, COQ7, CPOX, CPT1C, CSF1R, CSF3, CTLA4, CTSS, CUL4B, CYP27A1, CYP2C8, CYP3A4, CYP3A5, D2HGDH, DAG1, DAPK1, DCPS, DGUOK, DHH, DNM2,
DPYD, DSP, DST, DYNC1I1, EBF2, EDNRB, EGFR, EGR2, EIF2B5, ELP1, EPHB2, ERCC1, ERCC3, ERCC4, ERCC6, ERCC8, FAS, FBLN5, FIG4, FLNC, FOLR1, FUCA1, FXN, GAN, GARS1,
GCK, GCLC, GDAP1, GDNF, GFAP, GFER, GFRA1, GJB1, GJB2, GJB3, GJB6, GJE1, GLA, GLI1, GPX1, GSN, GSTP1, GSTT1, HADHA, HADHB, HARS1, HARS2, HDAC6, HDAC9, HFE,
HK1, HMBS, HSPB1, HSPB2, HSPB3, HSPB8, HYCC1, IARS2, ICAM1, ICOS, IDH1, IDH2, IFNG, IGF1, IGF1R, IL10, IL2RA, IL6, IMMT, INF2, INS, INSR, JUN, KARS1, KCNJ11,
KIF1A, KIF1B, KIF5A, KMT2D, LAMA2, LDB3, LDLR, LITAF, LMNA, LRIG1, LTC4S, LY6E, LYST, MAG, MAP4, MAPK1, MBL2, MED25, MFF, MFN2, MKI67, MMP3, MMP9, MPZ, MT-ATP6,
MT-CO3, MT-CYB, MT-ND1, MT-ND2, MT-ND4, MT-ND4L, MT-ND5, MT-ND6, MTHFR, MTM1, MTMR2, MTRFR, MYD88, MYH14, MYO5A, MYOT, NAB1, NAB2, NAGA, NDRG1, NDUFAF6, NEFH, NF2, NGF, NGFR,
NGLY1, NLRP2, NPY, NT5E, NTRK1, OPA1, PDE4D, PDK3, PDSS1, PDX1, PEX11B, PEX12, PEX5, PEX7, PHYH, PINK1, PLP1, PMM2, PMP2, PMP22, PNKP, PNPLA2, PNPLA6, POLD4, POLE4,
POLG, POU3F1, PPARD, PPOX, PRKAR1A, PRKCE, PRKN, PRNP, PRPS1, PRRT2, PSAP, PSMB1, PTK2B, PTPN13, PTPRB, PTRH2, PXMP2, RAB7A, RAB7B, REN, RET, RETREG1, RHOBTB2, RIEG2, RNMT,
RPIA, SACS, SBF1, SBF2, SCN4A, SCN9A, SCP2, SERPINB2, SERPINF1, SETX, SH3TC2, SLC12A6, SLC22A5, SLC25A19, SLC46A1, SLC52A3, SLC5A7, SLURP1, SMAD3, SNAP29, SOD2, SOX10, SOX4, SOX8, SPAST,
SPG36, SPTLC1, STK11, SUCLA2, SURF1, TANK, TBL1XR1, TCF4, TFG, THAS, TLR3, TMPRSS6, TNF, TNFRSF10A, TPI1, TPO, TRIM2, TRPV4, TSFM, TTR, TUBB1, TXN2, TYMP, TYMS, UCHL1,
VAC14, VEGFA, VPS13A, WNK1, XK, YARS1, ZBTB17
